Phenotype: normal growth on rapamycin
Species: Schizosaccharomyces pombe
Database: PomBase single-locus phenotype annotations
Description: A phenotype in which vegetative cell population growth is normal (i.e. indistinguishable from wild type) in a medium containing rapamycin.
Identifier: FYPO:0002672
Synonyms: normal cell population growth in presence of rapamycin; normal cell population growth on rapamycin; normal vegetative cell population growth on rapamycin
Parent terms: is a normal vegetative cell population growth

Genes whose perturbation gives this phenotype (20):
- cut1 (separase): cut1-21 (amino_acid_mutation, Not assayed or wild type, cell growth assay) PMID:22645648; cut1-693 (amino_acid_mutation, Not assayed or wild type, cell growth assay) PMID:22645648
- cut2 (securin cut2): cut2-447 (amino_acid_mutation, Not assayed or wild type, cell growth assay) PMID:22645648
- fkh1 (FKBP-type peptidyl-prolyl cis-trans isomerase Fkh1): fkh1delta (deletion, cell growth assay) PMID:38269097
- gtr1 (Gtr1/RagA G protein Gtr1): gtr1delta (deletion, cell growth assay) PMID:29199950; gtr1-Q61L (amino_acid_mutation, Not assayed or wild type, cell growth assay) PMID:29199950
- gtr2 (RagC/D GTPase Gtr2): gtr2delta (deletion, cell growth assay) PMID:29199950
- iml1 (GATOR1-SEACIT GTPase activating complex subunit Iml1): iml1delta (deletion, cell growth assay) PMID:29199950
- lam1 (Ragulator-Rag complex subunit Lam1): lam1delta (deletion, cell growth assay) PMID:29199950
- lam2 (guanyl-nucleotide exchange factor Lam2): lam2delta (deletion, cell growth assay) PMID:29199950
- lam3 (Ragulator complex subunit Lam3): lam3delta (deletion, cell growth assay) PMID:29199950
- lam4 (Ragulator-Rag complex subunit Lam4): lam4delta (deletion, cell growth assay) PMID:29199950
- leu1 (3-isopropylmalate dehydrogenase): leu1-32 (amino_acid_mutation, Not assayed or wild type, cell growth assay) PMID:15466417
- npr2 (Npr2/3 complex subunit Npr2): npr2delta (deletion, cell growth assay) PMID:29199950
- npr3 (Npr2/3 complex subunit Npr3): npr3delta (deletion, cell growth assay) PMID:29199950
- pib2 (zf-FYVE type zinc finger protein and glutamine sensor Pib2): pib2delta (deletion, cell growth assay) PMID:39010328
- psk1 (serine/threonine protein kinase S6K family Psk1): psk1delta (deletion, cell growth assay) PMID:34499159; psk1-(11-436) (partial_amino_acid_deletion, Not assayed or wild type, cell growth assay) PMID:34499159
- sam1 (S-adenosylmethionine synthetase): sam1-1 (amino_acid_mutation, Not assayed or wild type, cell growth assay) PMID:30240645
- tel2 (TTT co-chaperone complex LRR repeat subunit Tel2): tel2-S490A/T493A (amino_acid_mutation, Not assayed or wild type, cell growth assay) PMID:27935167
- tor1 (TORC2 serine/threonine protein kinase Tor1): tor1-S1834E (amino_acid_mutation, Not assayed or wild type, cell growth assay) PMID:24344203
- tor2 (TORC1 serine/threonine protein kinase Tor2): tor2-S1837E (amino_acid_mutation, Not assayed or wild type, cell growth assay) PMID:24344203; tor2-S1837E (amino_acid_mutation, Not assayed or wild type, cell growth assay) PMID:23934889; tor2-E2221K (amino_acid_mutation, Not assayed or wild type, cell growth assay) PMID:23934889; 1 more
- tsc2 (Rheb GAP, tuberin Tsc2): tsc2delta (deletion, cell growth assay) PMID:23934889
